cotranslational protein targeting to membrane
Dictyostelium discoideum, Gene Ontology annotations

The targeting of proteins to a membrane that occurs during translation. The transport of most secretory proteins, particularly those with more than 100 amino acids, into the endoplasmic reticulum lumen occurs in this manner, as does the import of some proteins into mitochondria.

Identifier: GO:0006613
Synonyms: cotranslational membrane targeting; cotranslational protein membrane targeting; cotranslational protein-membrane targeting
Parent terms: is a protein targeting to membrane
Child terms with annotated genes: SRP-dependent cotranslational protein targeting to membrane (13)
Aspect: biological process
Evidence codes: ISS sequence or structural similarity

Genes annotated directly (1):
- sec61b (protein transport protein SEC61 beta subunit): acts upstream of or within, ISS

Further genes annotated to more specific terms (12):
ssr3, DDB_G0272358, sec61a, srp9, srp54, srp19, srpR, srp68, srp14-2, DDB_G0286131, srp14-1, srp72
